Organism: Mus musculus
Source: Gene Ontology annotations
Aspect: biological process
Evidence codes: IDA direct assay; IMP mutant phenotype

Genes annotated directly (2):
- Epg5 (ectopic P-granules 5 autophagy tethering factor): acts upstream of or within, IMP PMID:27715390
- Wsb1 (WD repeat and SOCS box-containing 1): acts upstream of or within, IDA PMID:27273569; IDA (occurs in neuron) PMID:27273569; IMP PMID:27273569; IMP (occurs in neuron) PMID:27273569

GO term: protein aggregate center assembly
The reversible aggregation of misfolded proteins and chaperones, formed to shield thermosensitive proteins from degradation until conditions allow disaggregation and refolding.
Identifier: GO:0140454
Synonyms: protein aggregate center formation; protein aggregate centre assembly
Parent terms: is a cellular component assembly
